Organism: Homo sapiens
Source: Enrichr library DepMap CRISPR GeneDependency CellLines 2023
Set type: genes whose CRISPR knockout reduces the fitness of a cancer cell line
Resource: https://depmap.org/

Genes (405):
MYBL2, CNPY2, LTB4R, MUS81, PITRM1, AMBRA1, ICAM5, MED25, ETAA1, NSUN4, COXFA4, SPATA31A7, COMMD7, DMRTA2, CLPX, MRPS7, MT2A, BRMS1, DDA1, TOX4, HEMK2, LENG8, PPP6R3, BRIP1, TBC1D28,
SLC7A1, RAC3, AKAP8L, USP14, LRATD2, TNXB, ATAD2, UBA6, TSC2, DHX30, SDHAF1, ATIC, AQP7, OR1D5, ASH2L, UQCRQ, C8orf76, PRUNE1, BRI3, NFE2L1, NDUFA9, ESCO2, MRPL13, SCAF4, GALP,
LST1, EPC1, TRIM61, QRSL1, NCALD, SETDB1, SDHA, MRPL24, PEF1, ISCA1, C9orf78, HK2, MRPS25, FLII, COX6B1, RGP1, TADA1, VPS36, VTI1B, SHLD1, OR4C46, PSME3, NME2, PRRC2C, GOLGA8R,
FBXO7, VEZT, MAPRE1, CSDE1, HUS1, MBTD1, FAM91A1, CTC1, PRDX2, NFU1, WDR48, PHF12, STN1, PTP4A2, CRYGD, UAP1, GCSH, IMPDH2, CDK2AP2, EAF2, JAZF1, C2orf78, SNRPA, RAB13, TSFM,
NRBF2, XRCC4, TCERG1, E2F3, ABHD17A, ELF3, CAD, MRPL50, SHLD2, LSM12, PRRC2A, SLC3A2, CACNB3, FCHO2, DARS2, NKX2-1, SLC30A8, SLC2A1, SEPSECS, INTS15, POT1, TUFM, NPAS4, ADSS2, MXRA7,
BAP1, SREBF1, UBA5, DERL1, TTC24, EMC4, ZC3H3, DAZAP1, COA5, CCDC6, KIFBP, ARHGEF7, NDUFS2, RBM12, NDUFS3, MED10, TRMT10C, BCAP31, SQLE, METTL17, CCN3, NUP35, SMS, PRPF39, TSC1,
LAGE3, CDC42EP2, GLRX3, H2AC8, SCG5, CEPT1, TUBE1, MRPS26, GABRA5, SETD2, IGLON5, DRAP1, TCF7, CYC1, CNN2, NUTM2A, PPME1, CHD8, INTS14, UBE2S, BTAF1, ANAPC13, GOLGA8M, BRPF1, IDH3A,
MRPL40, PALB2, UBR5, SDHAF2, KCNK7, TAF6L, GPATCH1, PPY, SFTA2, MLX, TTC7A, PRKRIP1, P4HTM, FOXA1, PDCL3, PTDSS1, MIOS, ZNHIT1, LCE1B, RAB6A, RFWD3, SEPHS2, SLC25A26, CWC25, MED24,
MAP3K11, RNF168, AARD, TMEM127, RSAD1, EARS2, COASY, REV3L, RNASEH2A, HLA-C, SEPTIN14, RRAGC, NRDC, GMNN, SSBP3, LENG1, BCL6, PRCC, PET117, UQCRB, INTS10, ASIC1, FAM117A, SLC7A5, METTL15,
FANCI, PRORP, ANKRD11, TNFRSF8, UMPS, HSF1, CCDC93, AHCYL1, LIAS, MIMS1, MED16, HIKESHI, NDUFA13, STX4, MAPK6, CD2BP2, SAMD12, E2F1, TKT, WDR73, FDX1, CCDC12, TLCD1, DSCC1, LSM14A,
LLPH, SCYL1, ACOX1, FOSL1, MINDY2, HNRNPA1, DUXA, TAFAZZIN, HIGD2A, CAND1, BRAT1, G6PD, BET1, UBE2F, DLST, EPC2, OR4N2, STXBP3, DSTN, GOLGA6L6, SPNS1, DHODH, CHTF8, TSPYL5, ZHX2,
ENSA, KRAS, MED15, ATP5PO, RELA, UXS1, CEP131, NACA2, NAA40, RABL2A, EPOP, HSD17B10, SMURF2, TYW2, NDUFB4, MRPS6, REV1, SLC39A10, HAPLN2, OR4K1, SPATA31A3, H3-3B, SREK1, USP15, SUPT7L,
SUPT3H, ENO1, PTBP1, YPEL1, CIAO2A, GET1, NDUFAF2, GAB2, LUC7L2, TEN1, CAB39, MBTPS2, ICE2, BRCA2, LRRC37A2, STIP1, EEFSEC, PRB2, ACTR5, XRCC2, COIL, MRPS2, SINHCAF, TADA2A, WASHC5,
TRMT6, ELOF1, FAM89B, FOXO3, CTDNEP1, TEFM, MRE11, ZNF572, TACC3, ZHX1, PTPRG, NDUFS1, RALGAPA1, GART, CA5A, MED19, PPP6C, RFK, GLRX5, FAAP24, SDHB, SLC4A7, KDM8, GPI, SLC16A3,
SSBP1, C3orf38, ELOA, WAC, SLC38A2, VPS52, NSMCE1, CCDC137, KRTAP4-3, KRT33A, OR6C6, NAA35, SLF1, HEXIM1, ARIH2, ITGA3, STAMBP, CNOT9, ARMC5, SOCS5, CBX1, HSD17B4, SOWAHC, MRPS17, DHX35,
SOX5, PSMF1, FADD, NAMPT, CDC25B, ABRAXAS1, PFAS, PCNX3, TLN1, COX18, MAPKAPK5, PSMG1, NSMCE2, TEKT4, XRCC1, TSEN34, AASDHPPT, ORC3, NDUFB6, ATP5MC2, NDUFA2, SACK1A, CATSPER1, GLMN, RARS2,
C1QTNF4, HAPSTR1, RASA4, KATNB1, ZNF705B

Set: NCI-H441
